Organism: Homo sapiens
Source: GeneSigDB
Tissue: Lung
Study organism: Human
Platform: affy_U133Plus2
Source paper: PMID 17699775, SuppTable21

Genes (424):
A1CF, AASDHPPT, AC013553.1, ACVR1B, ADA, ADCY1, ADGRB2, AFAP1L1, AGO2, AJUBA, AK5, ALCAM, ALDH1A3, ALDH3A1, ANKRD22, ANO1, ANP32A, ANPEP, AOPEP, AOX1, AP1S1, AQP3, ARID1A, ARL4C, ARL6IP6,
ATG10, ATP11C, ATP5MJ, ATP6V1C1, ATP6V1F, ATP9A, AURKA, AURKB, AVEN, BCCIP, BEX2, BMERB1, BTF3L4, BTNL9, C18ORF21, C1R, C6orf120, C6orf141, CANT1, CAPG, CAPRIN2, CAVIN1, CBX5, CCDC9B, CCL26,
CCN1, CCN3, CCNA2, CCNY, CD164, CD44, CD47, CD55, CD9, CDA, CDC20B, CDC34, CDCP1, CDH19, CDIN1, CDK8, CEBPD, CEMIP2, CIAO2A, CITED2, CLDN23, CLDN3, CNFN, CNRIP1, COL12A1,
COL4A5, COL5A1, COL6A1, CPOX, CSDE1, CSF2RA, CSGALNACT2, CSPG5, CTPS1, CTPS2, CTSS, CYP3A5, DBF4, DCPH1, DDC, DDX3Y, DESI2, DET1, DGKA, DIAPH2, DICER1, DNER, DOCK11, DOCK2, DOCK9,
DPAGT1, DPH3, DPYD, DPYSL4, DUSP16, DUSP6, E2F5, EBAG9, ECE2, EDIL3, EEIG2, EHF, EIF1AD, ELF4, ELOVL7, EMP1, EMP2, EPHB2, ERGIC2, ERO1A, F2R, F2RL2, F5, FAM171B, FAM217B,
FAM222B, FAM241A, FBN1, FBXO8, FCF1, FDXR, FGA, FGB, FGFBP1, FGFR4, FGG, FHL1, FHL2, FIGN, FMNL2, FN1, FOXQ1, FRMD6, FSTL1, GALC, GALE, GALNT12, GALNT2, GATAD2A, GATM,
GCH1, GDA, GEMIN7, GLB1, GLIPR1, GLUL, GMNN, GNB1, GNG5, GOLT1B, GPR161, GPRIN3, GTF2I, H1-10, H2BC12, H2BC12L, HAS3, HELLS, HERC4, HERPUD2, HIPK3, HK1, HLF, HMGA2, HMMR,
HNRNPC, HOXA1, HTRA1, IFI16, IFNE, IGF2, IGF2BP1, IGF2BP2, IGFBP1, IGFBP6, IL11, INSL4, INTS2, ITGA2, ITGA6, ITGB4, ITPR2, IVNS1ABP, JCAD, KCNJ16, KCNK1, KCNMA1, KCNN4, KDSR, KRCC1,
KRT15, KRT19, KYNU, L1CAM, LAMB3, LAMP2, LARP6, LCAT, LEPR, LEPROTL1, LGALS3, LGR4, LGR6, LHFPL6, LIMA1, LIN28B, LIN52, LINC00473, LOXL2, LPGAT1, LSM14A, LSM6, LTBP3, LTBP4, LYST,
MAFK, MAP3K9, MARCHF4, MCAM, MDH2, MED6, MED8, MEGF8, MICAL2, MICB, MOK, MRS2, MT1E, MT1F, MT1G, MT1H, MT1X, MT2A, MTFR2, MTUS1, MUC5B, MYO1D, NAA15, NALCN, NANOS1,
NAP1L1, NAP1L3, NAV3, NDRG1, NEIL3, NEK3, NEXN, NGEF, NHSL1, NLN, NME4, NME6, NPC2, NR2F6, NRAS, NSD1, NT5E, NUDT15, NUP98, OBSL1, OLFM1, OSGIN2, PABPC4, PAK1, PALM2AKAP2,
PAPOLA, PCTP, PDE3A, PELI1, PGAP4, PGRMC1, PHF19, PHLDA1, PHLDB3, PIGA, PITPNC1, PLAGL1, PLAGL2, PLAT, PLCL2, PLEKHH2, POGLUT2, POGLUT3, POLR2D, PPARG, PPP4C, PRICKLE1, PRKAR2A, PRSS1, PSME4,
PUDP, PURB, PXYLP1, PYCARD, QKI, RAB3B, RABEP2, RAMAC, RAP2B, RASGEF1A, RASSF2, RBPMS, RECK, RIOK2, RIT1, RMP64, RNF13, RNF144A, RP5-892G19.1, RPL35, RPS6KA5, RPUSD3, RRM2B, RTCA, RTN4IP1,
RTN4RL2, RUNX2, S100PBP, SAR1B, SAT1, SCAMP1, SCARA3, SCD5, SCN1B, SEC24A, SEMA4B, SEPTIN6, SERP1, SERPINB9, SERPINE2, SH3BGRL3, SLC11A2, SLC16A2, SLC17A5, SLC1A1, SLC22A4, SLC25A13, SLC25A24, SLC25A32, SLC25A37,
SLC35D2, SLC38A9, SLC39A14, SLC44A1, SLC4A11, SLC4A5, SLC5A6, SLC7A5, SMARCC1, SNAP23, SNX5, SOCS3, SOD2, SPCS3, SPOCD1, SPOCK1, SPRYD7, SQOR, SREK1IP1, SRSF8, SS18L1, ST6GALNAC2, STARD3NL, STC1, STEAP3,
STRA6, SUSD2, SYNGR3, SYT13, TAGLN, TBC1D2, TCEAL3, TDO2, TFAP2C, TFRC, TGFA, TGFBR1, THEM4, THUMPD1, TJP2, TKT, TLCD1, TLN1, TM4SF20, TMEM144, TMEM167A, TMEM171, TMEM87B, TNFRSF11A, TNFRSF25,
TNRC6A, TOP1MT, TRIM8, TRMT1L, TSPAN5, TTC7B, TTC9C, TWIST1, UHMK1, ULBP2, UTP15, VGLL3, VPS33A, VPS54, WLS, XDH, XK, YWHAH, ZC3H12C, ZC3HAV1L, ZCCHC9, ZDHHC20, ZDHHC3, ZNF680

Signature: Lung_Johnson07_571genes
Supplemental Table 2: Genes that show altered expression in A549 cells in the presence of exogenously added let-7
